# commitment complex

Organism: Mus musculus
Source: Gene Ontology annotations
Aspect: cellular component
Evidence codes: IBA biological aspect of ancestor; IEA electronic annotation

A spliceosomal complex that is formed by association of the U1 snRNP with the 5' splice site of an unspliced intron in an RNA transcript.

Genes annotated directly (1):
- Snrpc (U1 small nuclear ribonucleoprotein C): part of, IEA

Genes annotated directly: part of, IBA (4):
Prpf39, Snrpd1, Snrpd3, U2af2

Identifier: GO:0000243
Parent terms: is a U2-type spliceosomal complex
